Fair Hair
Homo sapiens, Harmonizome dataset DisGeNET Gene-Phenotype Associations

A lesser degree of hair pigmentation than would otherwise be expected. (Human Phenotype Ontology, HP_0002286)

Link: https://www.disgenet.org/browser/0/1/0/C1849221
Set type: phenotype
Association: gene-phenotype associations curated from genetic association studies
Measurement: genetic association by data aggregation from genome-wide association and other genetic association studies

Genes (16):
- AP3B1 (adaptor related protein complex 3 subunit beta 1)
- ESCO2 (establishment of sister chromatid cohesion N-acetyltransferase 2)
- LPAR6 (lysophosphatidic acid receptor 6)
- PAH (phenylalanine hydroxylase)
- PDE4D (phosphodiesterase 4D)
- PIGN (phosphatidylinositol glycan anchor biosynthesis class N)
- PRKAR1A (protein kinase cAMP-dependent type I regulatory subunit alpha)
- PTPN11 (protein tyrosine phosphatase non-receptor type 11)
- SLC17A5 (solute carrier family 17 member 5)
- TBX2 (T-box transcription factor 2)
- TP63 (tumor protein p63)
- TRPS1 (transcriptional repressor GATA binding 1)
- TYR (tyrosinase)
- UBE3A (ubiquitin protein ligase E3A)
- UBR1 (ubiquitin protein ligase E3 component n-recognin 1)
- UROC1 (urocanate hydratase 1)
